# MLXIP (MLX interacting protein)

Organism: Homo sapiens
Source: ChEA3 tissue library, upper GI
Content: genes co-expressed with the factor in samples of this tissue

Co-expressed genes (300):
AP000662.9 MZF1 FTOP1 SETP2 RP11-408E1.1 BNIP3P33 RP1-6P5.2 PFN1P2 TMPOP2 RP11-393N4.2 AC009299.5 RP11-829H16.2 ALDH1A2 XCL1 MVP KIF21B GCNT3 DAB2IP SHROOM3 ITPKA ITGB3 PCDHAC2 TMPRSS6 TRPM4 ACO2
ABHD2 INAVA SSTR1 FSTL3 KCNK17 AKR1C4 PLXNB2 LRRC4B CTC-435M10.3 CH507-236L23.2 CH507-338C24.2 KIT SSTR3 TMEM94 PSD4 GFI1 AC009022.1 QSOX1 MPG MYO9B REPS2 CCDC85C SLC44A4 EPS8L3 UQCRFS1P1
TMEM217 BACE2 ALG5 RHPN2 CMTM4 GCNT7 HNRNPMP1 ICAM1 ITPR3 PBXIP1 MST1R GJB1 SH3BP2 JMJD4 MGAT4B FOXK1 LCN10 ADAM8 PVR H2AC7 INF2 ELOVL6 ABC13-47488600E17.1 SPG7 JADE2
HLA-B MAPKAPK2 TUBGCP6 RP11-763B22.11 SYPL2 MAST3 ABR ELAPOR1 BTAF1 RP1-47A17.1 WFDC11 CTB-88F18.3 OR2I1 TNFRSF17 ZZEF1 DENND11 HLA-A ABCC3 SYCE1 ZMYND19 EDN3 CHDH APOBEC1 SEMA3B CEACAM3
TFCP2L1 SCAP NPPB AC005795.1 RND1 PACS1 RP5-875O13.7 MGAT5 RP11-198M15.1 SLC25A1P5 TBC1D13 RP11-557J10.3 GAS2L1 LGALS4 TNIP1 HS3ST2 RP11-259G18.1 VILL ZNF209P BIRC3 NUDT19P5 MIDN LLGL2 SLC9A2 CTB-187L3.1
IGHV3OR16-13 GTF2IP3 ZNF688 LONRF2P2 RP11-341D18.5 ATP5F1AP2 AC027612.4 IFNLR1 SEMA7A TATDN2P2 TMPRSS3 SLC8B1 PBX2P1 CH25H IL6STP1 CEP170B ANXA3 ST14 KIAA2013 TRAK1 TNFRSF10B MKNK2 ZC3H4 FRG1FP MUC1
GPR35 CNR2 ITPKB FBLIM1 PIP5K1C RP11-18B3.2 FOXA3 CH17-60O17.7 SH2B1 ASAP2 ATP10A ZFP36L2 IGKV1OR-2 STARD10 SLC9A5 GSDMD TRIM25 SIPA1L3 VSIG8 F5 DPH3P1 GRAMD4 PLCE1 SPTB LRRC8A
ITGA3 C3orf36 HLA-C RPL29P7 PROB1 SPPL2B TBC1D16 RFLNA DUSP4 AC008810.1 AL135745.1 FAHD2P1 PDGFB SPATA31H1 CTD-2370N5.3 OR2W3 ERF LRP10 CTC-429P9.4 RIPK3 MROH3P SOWAHB MGRN1 TAPBP SLC2A5
CCL16 CDKN1A SEC24D RETSAT HCG4P5 PIEZO1 ERN2 NCEH1 ADCY6 IQGAP2 BRD2 ALPK3 NPY4R IGSF6 DUOXA2 CLMN BTBD18 RP13-383K5.4 CCNJP2 HIPK2 SOWAHA CASR TMEM181 MAPK9 TRIM40
OGA HKDC1 RP11-529A4.4 STUM TSPAN8 KRT8 FZD5 SERPINE1 MCTP1 HSPG2 LDLR RP13-1056D16.2 FEV MISP FARP2 KLHL36 LAMC2 ATP2A3 WFDC10B B2M ABCG8 CIBAR1P1 AKR1C3 SKI ELMO3
SBF1 SEC14L2 KCNJ2 GPAT4 GPRC5A NPFFR1 PLEKHB2 NLRC5 NPIPA1 ACTBL2 TBC1D12 STAT3 MLLT6 TPSB2 PTTG1IP INSL3 CTNNA1P1 DNASE1L2 CDX2 PLAUR RP3-468K18.7 WDR6 KB-1247B1.1 DOCK6 SBNO1
APOBR GBA2 DUSP1 VGLL4 PACS2 FCGBP TP53INP2 HECTD3 ASB1 ARHGEF2 MBOAT4 P4HA1 MS4A12 MYRF PTP4A3 SLC35A4 SLCO2A1 RP11-40A7.2 GAK GAS6 KLF13 SPRING1 C2CD4B OXR1 MGLL
